Organism: Macaca mulatta
Source: Gene Ontology annotations
Aspect: molecular function
Evidence codes: IEA electronic annotation

Genes annotated directly (1):
- DAO (D-amino acid oxidase): enables, IEA

GO term: D-amino-acid dehydrogenase activity
Catalysis of the reaction: a D-alpha-amino acid + a quinone + H2O = a 2-oxocarboxylate + a quinol + NH4+.
Identifier: GO:0008718
Synonyms: D-amino-acid:(acceptor) oxidoreductase (deaminating); D-amino-acid:acceptor oxidoreductase (deaminating)
Parent terms: is a oxidoreductase activity, acting on the CH-NH2 group of donors
